Organism: Homo sapiens
Source: Harmonizome dataset TargetScan Predicted Nonconserved microRNA Targets
Set type: microRNA
Association: target gene-microRNA associations predicted using nonconserved miRNA seed sequences
Measurement: association by computational motif search

Genes (501):
IDI1, EIF3J, PPHLN1, TSLIG2, ELP4, FMO2, H1-0, HPGDS, CNTNAP3B, ABCD3, AICDA, UNC119B, TULP3, HAUS1, RBM7, ANAPC16, TAF1A, TAF9, ZNF639, SPANXN1, TUSC3, IGFBP7, FJX1, CFAP57, GZF1,
AEBP2, SPACA1, XRN2, MCEE, RAMAC, CHMP4C, CHD2, ALG14, CCP110, COG6, EXOC6, KLF8, DAZ3, DNAJC16, PCOLCE2, SLCO3A1, IER5L, ZNF468, DAZ2, DAZ1, DAZ4, UNC93B1, VIM, TFB1M, EYS,
SPATA6, IL11, EIF3A, UBE2NL, PARVA, DBF4, QPCT, HMGB2, RIOK3, ECE2, ZFP36L2, KRTAP4-6, PYROXD1, STOX1, CEACAM5, BAZ1A, CCNE2, ALG12, NOAZFP, HDAC2, VPS13A, LYRM7, H2BW2, EIF2S3, ACVR1,
JAK2, PLPP5, PDE4B, PLPPR1, POU1F1, ZNF816, CDHR1, ANKRD26, ZNF287, ACTL6A, ST20, CDK9, CFAP300, MSTN, KIAA0408, PLAG1, PEG3, C18orf54, CXCL12, CUL7, EEPD1, SLF2, BCAS1, LRCH2, CTTNBP2,
ACTR8, ANKRD34C, NDUFB3, TNIP3, IRX5, CRIPT, PEAK1, VPS50, USP51, PARP1, SLC44A3, WDR86, IFNA2, ANO6, ZNF100, ELOVL4, EFHC2, MRPL19, GSDME, PRRG1, AK7, UBXN2B, ZMYM5, TMA16, PKHD1,
ERCC1, KDM3A, RTKN2, JARID2, ARSD, CA2, SLC9D1, CFAP20, SLC15A4, MAML2, GLYATL2, LRP8, SLC38A1, ABCB1, CATSPERE, CRPPA, PPM1L, COL9A1, SRSF11, RNF185, PLA1A, ARL15, MGP, DECR1, CDC40,
LRRC18, BBOF1, PLIN1, ZNF268, FAR1, ANKRD22, CLEC2A, BTBD1, CCL16, TDRP, CTTNBP2NL, ITGAD, THEMIS, DCUN1D5, ZC3HAV1, CLDN10, PCDHB10, C10orf88, EIF1B, SOX14, TPO, GPC6, ZNF114, SELENOF, DENND10,
ZNF608, UPP2, ACSL5, ST6GALNAC1, TCEAL8, PAN3, PDS5A, KCTD9, FZD1, DRG2, L3MBTL3, HRH2, MANEA, MXRA5, CSMD3, GNA12, PEX13, ASAP1, NIPA1, DSP, CREBL2, UHRF2, KLF12, HACE1, PIP4K2A,
FAT3, TBCEL, NAP1L1, UNC45B, NAA35, IFRD2, COL10A1, SLC2A13, FMNL2, GBP3, FMNL3, TCP11L2, CISD1, TVP23C, CENPU, ABCC9, ZNF711, KAT7, SYT16, ITFG2, ZMYM4, UTP25, CYP4V2, BMP2, ZC3H11A,
C7orf57, PNPLA8, ZNF175, TMTC1, FNDC3B, VEGFC, ZNF655, LDLRAD3, SNX17, ERICH3, FIBIN, POLH, MMD, CERK, KIF16B, GTF2H3, ZKSCAN4, HNRNPH3, EPDR1, ASAH1, ADAM9, SULT2A1, PDCD1LG2, RADX, ZW10,
KLRG1, ZNF280C, EIF4G2, PRKN, HS6ST2, FUNDC2, DRC8, FBXW11, TVP23B, SCARF1, ZNF430, EGFR, TNF, GJA3, SOWAHA, CES5A, COL4A3, RNF41, LARS1, PVR, PPP4R3B, E2F6, FIGNL1, ZPBP2, SCN1A,
METTL4, CDC27, TOR1AIP2, CATSPERT, KLHL22, DCAF13, GOLGA8B, NDUFB9, ARSK, EPS15, BCL2L11, ANKRD28, SSH2, TMEM242, ITPRID1, KANSL1L, RFLNB, ZNF585B, SEMA6D, MARCHF8, XRCC2, SMN2, SMN1, DENND1B, SLCO6A1,
C5orf24, CRIPTO, NIPAL4, MECOM, TBX19, RIC1, GPATCH2L, COG3, FAM204A, LMBR1, ATP6V1C2, USP32, PPP1R12A, KBTBD2, KIF20B, FMN1, GPX1, ZNF92, RAC1, RANBP2, HMGCS1, DCTN6, LY6G6C, IRAG1, PHLDB2,
ARID4A, MAP4, P2RY10, TYW5, PABIR2, FRG1, TUT4, ERCC4, PHLPP1, AFG2A, ELF1, LRRC10, GOLGA3, DLGAP2, N4BP2, MAP7D2, FBXO9, REEP5, NUDT13, PDE4DIP, MTHFD2L, ARHGAP28, EML5, SMIM8, ANAPC13,
MACO1, PPP4R1, ARSB, CPAP, LOC286238, MFSD2A, IRX2, LRP2BP, EIF5A2, DPP4, VMAC, GLIPR2, OMA1, GOSR2, NXPE3, CYP39A1, MTMR10, RBM27, BOD1L1, UQCRFS1, LARP4, KLHL14, MTSS1, CSGALNACT1, SACS,
MAPK4, CA5B, CFAP58, MGLL, MALT1, ARAP2, PRDM4, EFCAB5, SCOC, ZNF750, GOLGA8A, DNER, DUT, UNC80, ITGA1, LYVE1, ATP23, ILF3, LSM8, DIDO1, ZNF682, SREK1, ABCB10, ZNF493, RNF222,
LANCL2, CTNND1, NALCN, SAMD9L, NT5C1B, CHN1, CLMB, ATP13A4, MAFB, GPATCH2, SOD3, RND3, WEE2, FCF1, PCDHA9, ZMAT1, VPS41, GCOM1, TMEM168, NUP54, NDUFA10, RASGRF1, PRG4, BMPR1B, FKBP4,
IFT81, DYNAP, OTOR, KHDC4, NR1D2, POFUT2, NRG3, RAPGEF6, ATP2A2, MAGI3, CFLAR, IFT70A, TAF12, TBC1D9, PELI2, CENPK, AQP11, SLC2A11, SVBP, H2BC5, PSMB11, ZNF678, IDH3A, LCA5, TMEM181,
TMED7, CD300LG, DCDC2, COL4A5, PKD2, MMP8, TCF24, IP6K2, HHIP, HOXA2, NUP153, DUOX1, ZNF510, TMEM217, SLC71A1, PGS1, EOGT, PPP3R1, PXYLP1, FERRY3, ZNF135, MREG, TRPC5, SCN11A, GRAMD1B,
UNC13C, GPR156, RAG2, ATP6V1D, RCAN1, ZNF281, SYNJ2, CAMLG, AMPH, PCDH7, GHSR, ANLN, TXK, PTGS2, NUB1, TRIM9, ISOC1, PLAGL1, TSEN2, NBEAL1, ADD3, ZNF431, ERLIN1, MYEF2, PTPRD,
PARD3B

Gene list: hsa-miR-3686
Link: http://www.targetscan.org/cgi-bin/targetscan/vert_70/targetscan.cgi?mirg=hsa-miR-3686
